skeletal muscle acetylcholine-gated channel clustering
Rattus norvegicus, Gene Ontology annotations

The accumulation of acetylcholine-gated cation channels in a narrow, central region of muscle fibers, in apposition to nerve terminals.

Identifier: GO:0071340
Synonyms: skeletal muscle AChR clustering; skeletal muscle nicotinic acetylcholine receptor clustering
Parent terms: is a receptor clustering; part of postsynaptic membrane organization; part of neuromuscular junction development
Aspect: biological process
Evidence codes: IDA direct assay; IEA electronic annotation; IMP mutant phenotype; ISO sequence orthology; ISS sequence or structural similarity

Genes annotated directly (5):
- Lrp4 (LDL receptor related protein 4): involved in, ISS; IEA; ISO
- Agrn (agrin): involved in, IDA PMID:18957220; IMP PMID:22302937
- Musk (muscle associated receptor tyrosine kinase): involved in, ISO
- Rapsn (receptor-associated protein of the synapse): involved in, IEA; ISO
- Dnaja3 (DnaJ heat shock protein family (Hsp40) member A3): involved in, ISO

Genes annotated directly: acts upstream of or within, ISO (4):
Etv5, Rer1, Dvl1, Colq
